# Lambert Eaton myasthenic syndrome

Organism: Homo sapiens
Source: Enrichr library Rare Diseases AutoRIF Gene Lists
Set type: genes associated with a disease
Resource: https://amp.pharm.mssm.edu/geneshot/

Genes (112):
- NODAL (nodal growth differentiation factor)
- NAT2 (N-acetyltransferase 2)
- LAMA4 (laminin subunit alpha 4)
- STIM1 (stromal interaction molecule 1)
- SRI (sorcin)
- CACNA1C (calcium voltage-gated channel subunit alpha1 C)
- CD99 (CD99 molecule (Xg blood group))
- HLA-DRB1 (major histocompatibility complex, class II, DR beta 1)
- SYT1 (synaptotagmin 1)
- KIT (KIT proto-oncogene, receptor tyrosine kinase)
- CDR1 (cerebellar degeneration related 1)
- CACNA1A (calcium voltage-gated channel subunit alpha1 A)
- MPG (N-methylpurine DNA glycosylase)
- NPS (neuropeptide S)
- CD28 (CD28 molecule)
- SOX2 (SRY-box transcription factor 2)
- ANG (angiogenin)
- CAV2 (caveolin 2)
- BAD (BCL2 associated agonist of cell death)
- FOXP3 (forkhead box P3)
- LAMA1 (laminin subunit alpha 1)
- PTPRN (protein tyrosine phosphatase receptor type N)
- CACNA1S (calcium voltage-gated channel subunit alpha1 S)
- OAT (ornithine aminotransferase)
- DOK7 (docking protein 7)
- ALG2 (ALG2 alpha-1,3/1,6-mannosyltransferase)
- NUMB (NUMB endocytic adaptor protein)
- SYT2 (synaptotagmin 2)
- CA2 (carbonic anhydrase 2)
- C5 (complement C5)
- CHAT (choline O-acetyltransferase)
- HLA-A (major histocompatibility complex, class I, A)
- CIC (capicua transcriptional repressor)
- MCC (MCC regulator of Wnt signaling pathway)
- GRP (gastrin releasing peptide)
- RYR3 (ryanodine receptor 3)
- CD5 (CD5 molecule)
- CFTR (CF transmembrane conductance regulator)
- SRY (sex determining region Y)
- ITPR1 (inositol 1,4,5-trisphosphate receptor type 1)
- C9 (complement C9)
- CACNA1H (calcium voltage-gated channel subunit alpha1 H)
- HLA-B (major histocompatibility complex, class I, B)
- CACNA1F (calcium voltage-gated channel subunit alpha1 F)
- TNF (tumor necrosis factor)
- DAP (death associated protein)
- BSN (bassoon presynaptic cytomatrix protein)
- UBC (ubiquitin C)
- BDNF (brain derived neurotrophic factor)
- DPYSL5 (dihydropyrimidinase like 5)
- ERC1 (ELKS/RAB6-interacting/CAST family member 1)
- RYR2 (ryanodine receptor 2)
- PAM (peptidylglycine alpha-amidating monooxygenase)
- CHIA (chitinase acidic)
- AQP4 (aquaporin 4)
- ABO (ABO, alpha 1-3-N-acetylgalactosaminyltransferase and alpha 1-3-galactosyltransferase)
- ERC2 (ELKS/RAB6-interacting/CAST family member 2)
- PRKN (parkin RBR E3 ubiquitin protein ligase)
- BID (BH3 interacting domain death agonist)
- MBP (myelin basic protein)
- FAU (FAU ubiquitin like and ribosomal protein S30 fusion)
- SOX21 (SRY-box transcription factor 21)
- PML (PML nuclear body scaffold)
- POMC (proopiomelanocortin)
- RYR1 (ryanodine receptor 1)
- CACNB2 (calcium voltage-gated channel auxiliary subunit beta 2)
- MAG (myelin associated glycoprotein)
- AGRN (agrin)
- CTLA4 (cytotoxic T-lymphocyte associated protein 4)
- SOX10 (SRY-box transcription factor 10)
- SAG (S-antigen visual arrestin)
- AGA (aspartylglucosaminidase)
- CAST (calpastatin)
- ADM (adrenomedullin)
- CNP (2',3'-cyclic nucleotide 3' phosphodiesterase)
- TRPC3 (transient receptor potential cation channel subfamily C member 3)
- CACNB4 (calcium voltage-gated channel auxiliary subunit beta 4)
- MSC (musculin)
- SLA (Src like adaptor)
- ORAI1 (ORAI calcium release-activated calcium modulator 1)
- SV2A (synaptic vesicle glycoprotein 2A)
- AIRE (autoimmune regulator)
- CDK2 (cyclin dependent kinase 2)
- GAN (gigaxonin)
- LRP4 (LDL receptor related protein 4)
- C3 (complement C3)
- MAL (mal, T cell differentiation protein (MAL blood group))
- CHUK (component of inhibitor of nuclear factor kappa B kinase complex)
- ADRB2 (adrenoceptor beta 2)
- INHA (inhibin subunit alpha)
- CHAD (chondroadherin)
- PRL (prolactin)
- CD2 (CD2 molecule)
- SOX1 (SRY-box transcription factor 1)
- MKI67 (marker of proliferation Ki-67)
- SOD1 (superoxide dismutase 1)
- MUSK (muscle associated receptor tyrosine kinase)
- LGI1 (leucine rich glioma inactivated 1)
- SOX3 (SRY-box transcription factor 3)
- LAMA5 (laminin subunit alpha 5)
- KRT19 (keratin 19)
- INA (internexin neuronal intermediate filament protein alpha)
- MARCO (macrophage receptor with collagenous structure)
- CACNA1B (calcium voltage-gated channel subunit alpha1 B)
- CD4 (CD4 molecule)
- TLE5 (TLE family member 5, transcriptional modulator)
- GFPT1 (glutamine--fructose-6-phosphate transaminase 1)
- CDR2 (cerebellar degeneration related protein 2)
- IL10 (interleukin 10)
- PNP (purine nucleoside phosphorylase)
- VAMP1 (vesicle associated membrane protein 1)
- SCD (stearoyl-CoA desaturase)
